cytosolic tRNA wobble base thiouridylase complex (GO:0002144)
Mus musculus, miEAA, GO Annotations indirect mature

microRNAs (1):
mmu-miR-758-3p
